Compound: Kinome_876
Species: Homo sapiens
Database: DSigDB
Evidence: kinase inhibitor profiling, Roche panel

Targets (8):
- MAP4K5 (mitogen-activated protein kinase kinase kinase kinase 5): Ki 5.01187 nM
- DYRK1B (dual specificity tyrosine phosphorylation regulated kinase 1B): Ki 1.99526 nM
- DYRK1A (dual specificity tyrosine phosphorylation regulated kinase 1A): Ki 3.16228 nM
- PRKX (protein kinase cAMP-dependent X-linked catalytic subunit): Ki 6.30957 nM
- PRKCQ (protein kinase C theta): Ki 3.16228 nM
- CLK4 (CDC like kinase 4): Ki 1.0 nM
- PTK2 (protein tyrosine kinase 2): Ki 1.99526 nM
- CLK2 (CDC like kinase 2): Ki 2.51189 nM
